# Granule cell precursor, Cerebellum, Childhood Cerebellar Tumor

Organism: Mus musculus
Source: CellMarker 2.0
Tissue: Cerebellum
Condition: Childhood Cerebellar Tumor

Marker genes (2):
- Atoh1 (atonal bHLH transcription factor 1): reported as Math1; experiment (PMID 31043743)
- Mfap4 (microfibrillar-associated protein 4): experiment (PMID 31043743)

Papers: Childhood cerebellar tumours mirror conserved fetal transcriptional programs. Nature 2019 (PMID 31043743)
